Organism: Mus musculus
Source: MSigDB 2026.2.Mm, GO biological process

Members (13):
- Med1 (mediator complex subunit 1)
- Irf2bpl (interferon regulatory factor 2 binding protein-like)
- Wnt5a (WNT family member 5A)
- Bax (BCL2-associated X protein)
- B4galt1 (UDP-Gal:betaGlcNAc beta 1,4- galactosyltransferase, polypeptide 1)
- Phb2 (prohibitin 2)
- Stat5b (signal transducer and activator of transcription 5B)
- Nell2 (NEL-like 2)
- Ncoa3 (nuclear receptor coactivator 3)
- Lhcgr (luteinizing hormone/choriogonadotropin receptor)
- Areg (amphiregulin)
- Stat5a (signal transducer and activator of transcription 5A)
- Tgfb1 (transforming growth factor, beta 1)

Gene list: GOBP_DEVELOPMENT_OF_ANIMAL_SECONDARY_SEXUAL_CHARACTERISTICS
development of animal secondary sexual characteristics
Exact source: GO:0045136
